Organism: Homo sapiens
Source: ChEA3 tissue library, cervix
Content: genes co-expressed with the factor in samples of this tissue

Co-expressed genes (300):
NLGN4X, CDH10, RAVER2, PAGE1, CFHR4, GAGE2A, DNAJC6, OTOGL, DCAF4L2, SH3GL2, ABCG2, SSX6P, TEX15, DUSP16, SSX2B, RP11-78F17.3, SSX2, STOX2, TLCD4, PIEZO2, ITSN1, RP11-30H9.1, AF277315.13, GAGE13, IGHVII-44-2,
STK26, NPY4R2, FRG1GP, CCSAP, MAPK4, BOD1P1, HOXC4, MAGEA3, NPY4R, GKAP1, C4BPA, POTEKP, ENAH, CD70, GAGE1, PDHA1, HOXD10, GLI1, MAGEA12, RP13-492C18.2, LPGAT1, LRRC8D, ZNF831, IGHVIV-44-1, NCAM2,
NFIA, RP11-872D17.8, FYN, PRELID3B, MPP7, SYPL2, PPM1H, LAMA1, HOXD11, IGHVII-43-1D, RP13-492C18.1, SERPINI1, CTAGE3P, OR1F12P, HOXC9, POTEF, PPFIA3, RP11-381E24.1, RPL31P59, RPL36AP43, ADCY10, PAICSP6, RP5-1052I5.2, CA11, NIPSNAP1,
SSX9P, TLE6, GPR158, CDON, RP11-296O14.2, COL26A1, CSAG4, AC007386.3, NPTX1, GAGE12J, RIMS3, SYCE3, SIRT4, SLC43A3, SSX2IP, RP11-155G14.5, CXADRP3, ITGB3BP, MTF2, TGFBR1, EFCAB7, CTC-327F10.1, SERTAD2, RP3-405J10.5, PON2,
ZNF77, ATP7B, PPEF1, LRP6, RP11-206L10.17, CD19, TLE2, VWA3B, DLX2, DRC4, SLC30A1, TEX19, PRG2, RP11-520B13.8, RP11-116O11.2, RPL13AP5, GALNTL6, PALMD, DLG2, TMEM178B, WWC2, EIF2S3, DISP1, TMEM170B, OLFM2,
RP4-714D9.4, MTND6P25, MTCO1P1, AC005255.3, CHAD, ABCG4, MYSM1, CCDC92B, CARMIL1, MTERF2, HOMER2P1, C20orf202, KITLG, SNRPGP4, HOXC6, HABP4, PRKAA2, RP11-419C19.3, IGHV3-42, KLF2P1, YOD1, DIRAS1, CTA-246H3.11, CCDC77, EXO1,
ERG, ZIC5, RPL41P1, BPIFA2, PDK3, RP11-313M3.1, SH2D7, AMIGO1, RPL38, SYT7, ARHGAP21, ACADM, P3H2, RP11-108K3.5, RP5-862P8.2, AUH, LIN54, MTND4P3, SERBP1, FUBP1, KLF14, COQ2, CREBL2, BTN3A1, ZZZ3,
NXPH4, IGF2BP1, PCYOX1L, BMI1, ADGRG6, RPL39P3, CFAP298, OR2B8, CKMT1A, METAP1D, ZDHHC23, CYCSP24, COX6CP17, SKIDA1, TLCD4-RWDD3, HS2ST1, ISM1, ATG16L1, CSAG1, RPL7P49, SNAP25, RP11-255E6.5, CTSZ, IGHVIII-44, SLC25A4,
AC069063.1, GEMIN8P4, IARS2, RP11-562I5.2, ANKRD13C, RABEP1, RSAD1, ZNF589, OR10AD1, ZRANB2, RP11-490K7.4, CACNA2D2, CCDC191, RAC1P9, MTND4LP18, DCAF6, DNMT3B, WDR44, DPH5, DENND11, ACAT1, MORF4L1P4, RP11-203L2.3, NFRKB, CIB2,
GORAB, LYPD8, S1PR5, RP5-875O13.7, TEX56P, PRR36, CTB-79E8.3, MAGOH2P, SAXO6, BPIFB4, MIR1199, SCG2, TMEM131L, ZNF749, RP11-382A18.3, RP11-462B18.3, LANCL1, UNC5CL, PSIP1, ATP5F1AP10, ZBTB33, ARPC4-TTLL3, TPD52L1, SAMD8, PSD2,
RPS20P4, IRX5, LYPD6, TCFL5, RP5-891H21.5, PRSS37, ECI2, EEF1A1P16, NELFCD, PKN2, GPR3, RHOT1, ACSF2, HSBP1L1, RPL22L1, PIGN, BRINP3, ZNF700, NDUFB4P6, SRSF11, ZBTB5, SNX24, TAS2R6P, MND1, EPOR,
SSX3, HOXD9, PDHX, RHOBTB1, SEC31A, DLX1, RP11-712B9.6, BP-2171C21.6, CKMT1B, CYCSP6, ZNF33BP1, ENPEP, BCL2L2-PABPN1, ABCD3, RP11-526D8.7, NMNAT1P5, ROGDI, PHF7, EIF2S3B, TSPO2, BCKDHB, OR4F2P, TPD52, ACTL8, PIANP

Transcription factor: SOHLH2 (spermatogenesis and oogenesis specific basic helix-loop-helix 2)
